Organism: Homo sapiens
Source: Enrichr library PFOCR Pathways 2023
Set type: genes read from a pathway figure of a published paper
Resource: https://pfocr.wikipathways.org/

Genes (11):
CYP11A1, HSD17B3, HSD3B1, AKR1C4, AKR1C2, AKR1C21, AKR1C6, HSD3B2, HSD17B6, CYP17A1, STAR

Set: PMC6405412 F12
Study: PMC6405412
